# Chromophil renal cell carcinoma

Organism: Homo sapiens
Source: Enrichr library Rare Diseases AutoRIF ARCHS4 Predictions
Set type: genes associated with a disease
Resource: https://amp.pharm.mssm.edu/geneshot/

Genes (200):
ABCC1, ABCD1, ACIN1, AKT1, AKT1S1, ANAPC2, ANKRD52, ANXA11, AP1B1, AP5B1, AP5Z1, APH1A, ARAP1, ARHGEF11, ARHGEF2, ATP13A1, ATXN2L, ATXN7L3, BAG6, BCL3, BLTP2, CANT1, CAPN15, CAPNS1, CAPZB,
CARM1, CCAR2, CCDC71, CDC37, CEBPB, CENPB, CHMP4B, CHPF2, CIC, CLASRP, CLCN7, CLPTM1, CLUH, CMTR1, CNOT3, CORO1B, CSK, CSNK1G2, CTDSP1, CTSZ, DCAF15, DHX37, DHX38, DNM2, DOT1L,
DPP7, EHBP1L1, EHD1, EIF3B, EIF4G1, ELF4, ELL, EML3, ERF, FAM120A, FBRS, FLII, FOSL2, FURIN, GAA, GAK, GANAB, GATAD2A, GCN1, GNAI2, GNB2, GRAMD1A, GRINA, GRK2, GRN,
HELZ2, HIRA, HNRNPL, HNRNPUL1, IGF2R, INF2, INPPL1, INTS1, IRAK1, ISY1-RAB43, KDM2A, KDM5C, KHNYN, KLF16, LAMP1, LASP1, LRP10, LRRC59, MAFG, MAN2B1, MAPKAPK2, MED15, MGAT1, MGAT4B, MINK1,
MOGS, MYH9, MYO9B, NACC1, NCOR2, NDOR1, NELFB, NFKB1, NFKB2, NINJ1, NOP9, NUCB1, OGFR, PACSIN2, PCNX3, PES1, PHRF1, PIEZO1, PIM3, PLCB3, PLEKHM2, PLEKHO2, PLXNB2, PNPLA6, PPIF,
PPP1R12C, PPP1R18, PPP1R9B, PPP6R1, PRKCSH, PRRC2A, PTBP1, PTPN1, RAB1B, RAB35, RAB5C, RAPGEF1, RAVER1, RELB, REXO1, RNF19B, RPS6KA4, SART1, SBF1, SBNO2, SCAF1, SDF4, SEC16A, SEC61A1, SEPTIN9,
SF1, SH3BP1, SLC15A3, SLC39A7, SLC4A2, SMARCD2, SMG5, SQOR, STAT6, STRN4, SUPT6H, SURF4, SYMPK, SZRD1, TAOK2, TATDN2, TBC1D2B, TBC1D9B, TCIRG1, TFE3, TGFB1, TICAM1, TLN1, TMBIM1, TMEM127,
TMEM259, TMEM63B, TNFRSF14, TNIP1, TOM1, TPCN1, TRAF7, TRAPPC10, TRIM25, TRIP10, TYK2, U2AF2, UBE2Z, UNC93B1, UPF1, USF2, USP19, VASP, WDR1, WDR81, XAB2, ZC3H12A, ZDHHC5, ZNF710, ZNF865
